GO term: translation initiation complex
Species: Homo sapiens
Database: Gene Ontology annotations
Description: A ribonucleoprotein complex that contains a ribosome, mRNA, and initiator tRNA; the functional ribosome is at the AUG, with the methionyl/formyl-methionyl-tRNA positioned at the P site.
Identifier: GO:0070992
Parent terms: is a ribonucleoprotein complex; part of cytoplasm
Child terms with annotated genes: eukaryotic 80S initiation complex (1)
Aspect: cellular component
Evidence codes: IPI physical interaction

Genes annotated directly (2):
- DENR (density regulated re-initiation and release factor): part of, IPI PMID:29889857
- MCTS1 (MCTS1 re-initiation and release factor): part of, IPI PMID:29889857

Further genes annotated to more specific terms (1):
- RPL38 (ribosomal protein L38)
